Organism: Homo sapiens
Source: Harmonizome dataset CCLE Cell Line Gene Mutation Profiles
Set type: cell line
Association: gene-cell line associations by mutation of gene in cell line
Measurement: gene mutation by hybrid capture sequencing

Genes (125):
AAK1, ABCC4, ABL2, ACACA, ACACB, ADAM17, ADAM22, ADAM28, ADAMTS20, ADGRB3, AKAP4, ALPK2, ANGPTL4, BICRA, BMP2K, BMP4, BRDT, BTG1, CACNB2, CEP43, CLTCL1, CNBP, COQ8A, CXCR2, DACH1,
DCLK3, DYRK1A, EIF4E, EPHA3, EPHA5, EPHB2, ETV1, FANCD2, FBN2, FCRL4, FGFR2, FGFR4, FMN2, FN1, GLI1, GRIA3, GRIK1, GRK7, GSDME, GTSE1, GUCY2C, HEPH, HIF1A, HOXC11, HSP90B1,
IFNB1, IL1R2, ILK, INHBA, ITIH6, ITPR2, KALRN, KDM5A, KDR, KLK7, LATS2, LMO2, LRGUK, LRP2, MAML3, MAP3K1, MAP3K14, MLLT6, MPPED2, MTUS2, MUTYH, NAV3, NCAM1, NEK3, NGF,
NIM1K, NOTCH4, NR1H2, NR4A3, NUMA1, PARP1, PAX3, PDK4, PGR, PI4KA, PICALM, PIK3C2G, PPP1R3A, PRAG1, PRKDC, PRKG1, PTK7, PTPRD, RAP1GDS1, RBBP8, RECQL4, RELA, RGS22, ROR1, RPS6KB1,
SCD5, SOST, STK11, STK31, TBK1, TCERG1L, TET1, TFR2, TFRC, TLK1, TLR4, TMEM123, TMPRSS2, TP53, TP63, TRIM33, TRPS1, TRRAP, TTN, UBR5, URB2, VAV1, VEGFC, WNK3, ZNF423

Gene list: NCIH1623
disease: adenocarcinoma; non-small cell lung cancer (lung primary) (Cell Line Ontology, CLO_0008005)
